antennal lobe glomerulus DM6
Drosophila melanogaster, Alliance of Genome Resources curated wild-type expression

Dorso-medial glomerulus of the adult antennal lobe. It lies dorsal to glomerulus VM5 and ventromedial to glomerulus D.

Identifier: FBbt:00003941
Synonyms: antennal glomerulus DM6
Parent terms: is a adult olfactory antennal lobe glomerulus

Genes expressed here (2):
- Or67a (Odorant receptor 67a): (adult stage, in situ reporter); (adult stage, in situ reporter) PMID:16139208
- lz (lozenge): (prepupal stage P4(i), in situ reporter) PMID:15056612; (pharate adult stage, in situ reporter) PMID:15056612; 30 more
